plus-end specific microtubule depolymerization
Schizosaccharomyces pombe, Gene Ontology annotations

The removal of tubulin heterodimers from the plus end of a microtubule.

Identifier: GO:0070462
Parent terms: is a microtubule depolymerization
Aspect: biological process
Evidence codes: IDA direct assay; IEA electronic annotation

Genes annotated directly (2):
- klp5 (kinesin-8 family plus-end directed microtubule motor Klp5): involved in, IDA (part of regulation of mitotic spindle elongation) PMID:31427431
- klp6 (kinesin-8 family plus-end directed microtubule motor Klp6): involved in, IDA (part of regulation of mitotic spindle elongation) PMID:31427431; IEA
